Organism: Mus musculus
Source: Gene Ontology annotations
Aspect: biological process
Evidence codes: IBA biological aspect of ancestor; IEA electronic annotation; IMP mutant phenotype; ISO sequence orthology

Genes annotated directly (4):
- Lama2 (laminin, alpha 2): acts upstream of or within, IMP PMID:8568931
- Nalcn (sodium leak channel, non-selective): involved in, IBA
- Tacr1 (tachykinin receptor 1): involved in, ISO; IEA
- Uts2 (urotensin 2): involved in, ISO; IEA

Genes annotated directly: involved in, ISO (5):
Ifng, Musk, Tac1, App, Ngfr

Further genes annotated to more specific terms (4):
Adora2a Htr2c Tacr2 Slc18a3

GO term: positive regulation of synaptic transmission, cholinergic
Any process that activates, maintains or increases the frequency, rate or extent of cholinergic synaptic transmission, the process of communication from a neuron to another neuron across a synapse using the neurotransmitter acetylcholine.
Identifier: GO:0032224
Synonyms: up regulation of synaptic transmission, cholinergic; up-regulation of synaptic transmission, cholinergic; upregulation of synaptic transmission, cholinergic
Parent terms: is a regulation of synaptic transmission, cholinergic; is a positive regulation of synaptic transmission
Regulates: positively regulates synaptic transmission, cholinergic
Child terms with annotated genes: positive regulation of acetylcholine secretion, neurotransmission (4)
